Organism: Homo sapiens
Source: Enrichr library lncHUB lncRNA Co-Expression
Set type: genes whose expression correlates most with the named gene across public RNA-seq samples
Resource: https://amp.pharm.mssm.edu/lnchub/

Genes (100):
AEN, AOC2, ATAD3B, BEND3, BRDT, C19orf84, C19orf85, C1orf146, CCDC77, CDC25A, CENPA, CLEC4D, DDX4, DDX43, DEFB123, DND1, DPPA4, DPPA5, ERCC6L, ERVW-1, FRAT2, GIP, HDGFL1, HELLS, HIC2,
HYAL4, IGF2BP1, IQCF1, KHDC3L, KLHL18, KLRG2, L1TD1, MAGEB1, MKRN1, MSH2, MYBL2, NANOG, NANOGP8, NANOS3, NASP, NLRP9, NOP2, NR6A1, NSMAF, OOEP, OR7E24, PHC1, PHTF2, PIF1, PIM2,
PIWIL2, PLBD1, POU5F1, POU5F1B, PRDM14, RAB15, RAD51, RBMXL2, REDIC1, RNF17, RPL10L, SALL4, SOCS4, SOWAHD, SPATA22, SPSB2, TBPL2, TCL1B, TEAD4, TENT5B, TET1, TRIM71, TRIML2, TSACC, TSPY1,
TSPY10, TSPY3, TSPY4, TSPY8, USP6, UTF1, VENTX, VRTN, WDHD1, WDR62, ZAN, ZAR1L, ZFP42, ZNF296, ZNF492, ZNF534, ZNF600, ZNF676, ZNF705B, ZNF705D, ZNF716, ZNF723, ZNF729, ZNF99, ZYG11A

Gene set: LINC02583
